gga-miR-214b-3p
Gallus gallus, miRDB v6.0

Method: targets predicted by MirTarget, scored from 50 to 100; a score above 80 is most likely real

Predicted targets, score 80 to 90 (182):
CCNG2, AIDA, NKX2-5, LOC422643, ZNF706, TBC1D20, SMIM15, SNAPC5, AP3M1, ACVR2A, KIF3B, RAB8B, CSPG4B, SLC46A3, ELMO1, CDKL5, PRTG, GBA2, ASXL2, PAICS, EFCAB7, ROMO1, AKIRIN2, ALDH3B2, PHC3,
PLEKHD1, NDRG4, KRIT1, ACSL3, CALCR, MPRIP, DDX3X, ITIH5, ZNF236, SLC35A4, RUNX1T1, GPR27, AKAP6, NREP, IKBIP, FABP1, EPC1, SH3PXD2A, COG1, MEF2A, FGD3, EIF3J, GPRIN3, LPCAT1, MTHFD1L,
EDEM3, ZFX, YAE1D1, TERF2IP, CAST, MMD, IMPA1, NSG1, SORBS2, PIK3R3, SLC24A4, LONRF1, SOX7, CSNK1A1, E2F3, NTRK2, AP1M1, POM121C, WIPF1, MTMR4, GLIPR2, MICAL2, LRRTM1, N4BP2, EFR3A,
LRP6, TNFAIP1, ANP32A, STAG1, PLEKHA3, NHLRC1, SMARCD3, SYT14, PRKCD, ARMC8, HAGHL, CTPS2, TRPV6, PAFAH1B1, ZBTB10, HDAC2, FOXJ2, EAPP, BICD1, PLXNA2, FAM120C, FBXO11, CACNB2, IRF2, DTWD2,
STRN, RBM43, EEA1, CHIC2, IQSEC3, GALNT13, CDR2, DPM1, TFDP2, AMD1, RBM27, ATP6V0C, SLC22A23, DDHD1, BFSP1, RMDN3, LRRC66, APOLD1, SALL1, E2F4, SH2D4B, SGK2, OMA1, SLC7A11, CDYL2,
ZNF106, LMO3, PTMA, SRSF4, SCAF4, ZBTB20, ZYG11B, MTMR8, GPR12, PI4K2B, WDR45B, OGFRL1, FUNDC1, TANC2, PTBP3, TTBK2, NEDD1, PTPN7, OGDHL, MAN2A1, SRSF10, PLEKHO1, ADIPOR2, TBC1D9, GRM1,
POU2F1, IL1RAP, TOR4A, KPNA1, ALKAL2, XKR6, TMEM43, ORC6, ELK4, CHD7, FAM89A, EVI5, PAK3, TOLLIP, ADPRHL2, LOC424740, SV2B, TLE4, BMPR2, REEP5, B3GNT5, B9D1, ZFPM2, RNGTT, LSM11,
CBWD1, KCNQ1, RASGRF2, EDN1, SLC6A11, HOMER1, INO80D

Predicted targets, score 90 to 100 (129):
MAPK8, BRD10, TGFB2, RAB14, ATL2, PXDN, SRSF2, RRAGD, GRIA2, SLC30A5, RTN4RL1, PTP4A1, RFX7, BRF1, MFN2, LOC107055390, WASL, PSD3, NRP2, CCNY, KIF13A, SURF4, NAF1, ADAM23, USP9,
PPTC7, CLTC, GNPNAT1, FBXO48, PURG, MAFK, QKI, MLXIP, GNB1, KIF1B, TSTD2, RGS9BP, NAALADL2, PDLIM5, RNF170, MAPK1IP1L, SELENOO, PDGFB, NAV2, AMOTL1, RAB3IL1, SLBP, GOLM1, RAP2B, CREBRF,
SLC7A6OS, CUL3, MYH9, ZNF608, CREBBP, ZDHHC17, CDK6, AKAP1, FLRT2, NSFL1C, ELFN1, RASGRF1, NCL, FGFR3, PHF3, TCF7L2, KAT6A, LSM14A, KCNA10, PDE5A, MIDEAS, EMC6, SPATS2L, YPEL2, LOC107054332,
HECA, TBPL1, RC3H2, IKZF2, DR1, UBR3, ZNRF3, TNFAIP8, TBCC, TNFSF10, GRIK3, TRIB2, BNIP2, G3BP2, JMY, GTF2A1, ATP2B1, ZBTB43, KIAA1217, PFKFB4, IGSF11, ARMC1, CAV2, MCM4, PTPN21,
CENPW, KLF7, RALGPS1, GAN, AFF4, NEK7, NEO1, RAB11FIP2, PELI2, PDAP1, FAM126B, ARID1B, ADGRL3, HS6ST3, ITGB8, ATP5MJ, MAP2, AUTS2, F2RL1, DNAJA2, CELF1, HIPK3, EIF4E, C5orf24, PTPRZ1,
TRA2A, GNA12, ADNP, GORASP1

Transcript models since retired from RefSeq, score 80 or more (263):
XM_015286801, XM_004947264, XM_004941237, XM_015285579, XM_015287588, XM_004949283, XM_015283571, XM_015280446, XM_004949282, XM_415449, XM_004939175, XM_003641409, XM_015285582, XM_015285585, XM_420631, XM_015282028, XM_015287611, XM_004935981, XM_015285573, XM_015284850, XM_004947758, XM_015288047, XM_004949280, XM_004935194, XM_015278293,
XM_015291329, XM_015280177, XM_015281788, XM_015276129, XM_015283857, XM_015289467, XM_015281041, XM_015282771, XM_015289331, XM_003641410, XM_015280169, XM_001233410, XM_015296529, XM_015295785, XM_015285570, XM_015287107, XM_015286890, XM_004941238, XM_015285571, XM_015291124, XM_004936482, XM_015288439, XM_015284279, XM_015286976, XM_015288548,
XM_015289330, XM_004935188, XM_421181, XM_004935338, XM_015285591, XM_015289468, XM_015275474, XM_015280165, XM_015288555, XM_015276132, XM_015279053, XM_015282053, XM_004949225, XM_015285587, XM_015278173, XM_003642768, XM_015291327, XM_015282427, XM_015300400, XM_015285599, XM_015294113, XM_015275687, XM_015285598, XM_015285578, XM_015278735,
XM_015276882, XM_015277694, XM_004937965, XM_015282033, XM_015287612, XM_015296484, XM_015280445, XM_015279006, XM_015294033, NM_001012585, XM_015295542, XM_015278278, XM_015279761, XM_015292692, XM_004949695, XM_004940455, XM_015294111, XM_015281036, XM_004941932, XM_015292238, XM_015289333, XM_004942428, XM_004935191, XM_015280182, XM_015296778,
XM_015284827, XM_004949281, XM_015287999, XM_015292876, XM_015281037, XM_015280168, XM_015289339, XM_015276104, XM_004941239, XM_015276304, XM_015280430, XM_003641358, XM_001233571, XM_015289340, XM_015283860, XM_015285597, XM_015278178, XM_015289323, XM_015276456, XM_004945923, XM_015284853, XM_015294063, XM_015299600, XM_015287610, XM_015289327,
XM_004939024, XM_004935987, XM_015288556, XM_015284848, XM_015299381, XM_015284800, XM_015282776, NM_001030605, XM_015280448, XM_015280166, XM_004949224, XM_015280167, XM_015284849, XM_015284851, XM_004949222, XM_015289318, XM_015285574, XM_015276310, XM_015285968, XM_015296531, XM_015289414, XM_015296777, XM_015276130, XM_015299379, XM_015280154,
XM_015280879, XM_015280152, XM_015275955, XM_015283570, XM_015295435, XM_015280450, XM_015280444, XM_015291332, XM_004943030, XM_015283569, XM_015298312, XM_015291334, XM_015280157, XM_015289319, XM_015291416, XM_015281038, XM_015282415, XM_015278174, XM_004939026, XM_015280180, XM_015277689, XM_004936599, XM_015295122, XM_015285583, XM_015296779,
XM_015289334, XM_004938143, XM_015280179, XM_015276134, XM_015289465, XM_015285595, XM_417506, XM_015286977, XM_015299598, XM_004941236, XM_015276449, XM_015280175, XM_015288554, XM_015278177, XM_015294406, XM_015280614, XM_015285577, XM_015282030, XM_015281860, XM_015285581, XM_015296530, XM_015289445, XM_015291415, XM_015292307, XM_004949285,
NM_204265, XM_015289322, XM_015284946, XM_426078, XM_015289332, XM_015285099, XM_015285576, XM_015285580, XM_015278179, XM_015280426, XM_015285584, XM_015292693, XM_015296774, XM_015287873, XM_015291330, XM_015283854, XM_015279854, XM_015296781, XM_003643964, XM_004935980, XM_015280178, XM_015277700, XM_015286434, XM_015285315, XM_015278175,
XM_015279338, XM_015284847, XM_015285572, XM_015291331, XM_015276131, XM_015294110, XM_004941933, XM_004949286, XM_015280432, XM_015285588, XM_015278277, XM_015295865, XM_015294396, XM_416410, XM_015289325, XM_015289832, XM_015278958, XM_015285575, XM_004945922, XM_015275509, XM_015296780, XM_015282770, XM_015289329, XM_015295784, XM_015280443,
XM_015280187, XM_015295121, XM_015285589, XM_015287106, XM_015291181, XM_015283123, XM_015278176, XM_015283859, XM_015289342, XM_015287398, XM_015300399, XM_004942430, XM_015289328
